Organism: Homo sapiens
Source: Harmonizome dataset GeneRIF Biological Term Annotations
Set type: biological term
Association: gene-biological term associations from literature-supported statements describing functions of genes
Measurement: association by literature curation

Genes (39):
ABHD12 ALDH2 APCS APP C1QA C1QC CLU CNTN2 COMT CRYAB DNM2 EPO FCGR2B FCGR3A GDAP1 GNB3 HLA-DRB1 HP HSPB2 HTR2C IGHMBP2 LRSAM1 MAG MMP2 MPV17
MPZ NF2 PARK7 POLG RBP4 SCARB2 SH2D2A SLC25A19 SLC25A4 SLC6A4 TNFSF13B TTR TWNK VEGFA

Gene list: polyneuropathy
